# KIF15

Organism: Homo sapiens
Source: miEAA, miRTarBase mature

microRNAs (4):
- hsa-miR-192-5p
- hsa-miR-193b-3p
- hsa-miR-215-5p
- hsa-miR-218-5p
